# PAX8 (paired box 8)

Organism: Homo sapiens
Source: ChEA3 tissue library, heart
Content: genes co-expressed with the factor in samples of this tissue

Co-expressed genes (300):
HAO2, HOXD3, PTPRQ, MST1L, CDH16, SLC34A1, PIK3C2G, CUBN, HYDIN, KCNJ15, SCIN, HOXA9, KCNJ1, PCDH15, FOXD2, CLEC18C, CDH9, CLDN8, FAT2, HOXA3, SLC12A1, PKHD1, EYA1, SLC13A1, NAALADL2,
TFCP2L1, DNAH14, PAX2, HOXD10, SLC5A8, HOXB6, SAMD5, CCDC198, ELF5, SYT16, TRHDE, HOXD9, TRPV6, SLITRK5, CFAP91, PTPRO, HOXA6, RAB11FIP2, HOXB3, CDH7, BLNK, ZNF736, KCNJ16, HOXD4, HOXB9,
UGT2A3, CCDC148, ZNF729, STXBP4, ZNF518A, DACH2, SLC35F4, C1QTNF3-AMACR, IQUB, LRRIQ1, CASR, FUT9, RP11-834C11.7, UGT2B7, MAGI2, CHRNA7, ARHGEF38, RPL35AP31, HLA-L, CHRFAM7A, TSBP1, MACC1, HOXA4, KIF27, ADH6,
ZNF154, TMEM26, ADH1C, CFAP44, KCNE3, RXFP2, FXYD2, AQP2, GNRHR, OR2A9P, CDC14A, ACMSD, IQCH, TRPM5, SPATA17, RP11-646I6.3, CTD-2116N17.1, ZNF718, FAM135B, AC006116.20, RP1-274L7.4, KCNJ13, DPP6, SIM1, CDYL2,
ZNF286B, RP11-345P4.6, DGCR5, UBXN8, BMS1P17, AC002429.5, BMP3, KLRA1P, TMED11P, RP11-295P9.13, MCTP2, RAB40A, NBPF3, DNAAF4, POLR1HASP, EFCAB3, SUZ12P1, NBPF12, VDAC1P8, SLC17A1, RP11-815J4.6, CASP8AP2, EML6, PGCKA1, CC2D2B,
MYB, AC092835.2, CSNK1G1, HAPSTR1, SCN1A, DPYS, UBE2Q2P2, ALG1L2, DDC, BCORP1, SUGT1P3, BMS1P2, ZNF512, AC156455.2, IFT70B, RHEX, PRR4, SMG1P6, LINC00680, ARMC3, RP11-656G20.1, SHISAL2A, PLGLB2, ZNF19, CNTN4,
CLDN16, PDXDC2P, PRIM2, XX-CR54.1, TPH1, ANOS2P, FER1L5, ZNF433, ZFAT, RP11-113D6.10, RP11-248C1.3, AC007040.11, CFAP47, RP11-551L14.8, NKAPP1, LASP1NB, RP11-507M3.1, PTPRVP, ABCB1, BMS1P4, TCTN2, FAM186A, GTF2IP7, ENO4, CD99P1,
PDZK1, BRI3BP, CYP4F11, TAC4, HECW1, ALG10, OR2C3, AC009120.3, JRK, OR7E126P, CEP164P1, ACKR5, FAM91A1, TPTE2P2, NBPF1, OR2A7, MRPS31P4, ANKRD18DP, ZNF883, FAM231D, OR2A1, UHRF2P1, PARGP1, TIRAP, SEPTIN14P19,
RP11-848P1.9, RPSAP41, ZNF137P, LRRC37BP1, RP11-495P10.10, ARMH1, SUGT1, ZNF337, TAS2R12P, ZNF839P1, PRSS51, IQANK1, CCDC196, SIGLEC11, CCDC200, GHRL, Z97634.3, GLUD1P2, STRIP1, WDR89, SRP54-AS1, ZNF550, RP11-266K4.1, TEX21P, EXO5,
HNRNPA1P7, RP11-368J21.3, NFATC3, ZNF322, LRTM3, KRTAP5-11, RP1, PPP1R42, CTD-2666L21.1, FAM91A3P, RP11-119D9.4, AC016582.2, RBBP4P2, TAOK1, AC108938.5, PTCHD3P1, GJA9, RP3-454G6.2, RP11-50E11.2, DEFB109D, YTHDF3, HOXB7, ESRRAP2, PPIEL, DEFB109B,
TMED6, DEFB109A, SAXO2, ULK4P2, SCAMP1, MKRN3, RP11-6B6.3, MIPEPP3, RP11-353N4.5, RPS4XP16, RP11-403I13.4, RP11-885B4.2, RP11-497H16.7, ATP6V0D2, ZBTB32, PDZK1P1, FSIP1, RP11-481A20.10, PKD1L3, PDPK2P, TPTEP1, HMGB1P35, C20orf204, SUGT1P1, RPS21P4,
ZNF705EP, RRN3P2, DYNAP, BMS1P21, RNASE3, STPG4, RP11-141C7.5, XX-FW81066F1.2, SMURF2P1, FHAD1, AC000095.12, INHCAP, BMS1P22, CTD-2547E10.6, RP11-795F19.5, KIF28P, VPS11, RP4-614O4.11, WEE2, KIZ, RPL23AP34, PFN1P6, RP11-84A14.6, C3orf85, ZNF705A
